GOBP_REGULATION_OF_CILIUM_ASSEMBLY
Homo sapiens, MSigDB 2026.2.Hs, GO biological process

regulation of cilium assembly

Exact source: GO:1902017

Members (80):
KCTD17, CCP110, DCDC2, TCHP, DYNLT2B, GSK3B, MNS1, AKT1, RAB11A, FUZ, CUL3, ENTR1, CROCC, CDKL5, IFT20, RAB11FIP3, MAP4, KATNIP, LIMK2, CEP128, ODF2, SAXO1, TBC1D30, LIMA1, ODAD3,
ARHGAP35, EVI5L, CDK10, WRAP73, INTU, KIF24, WDPCP, RBX1, LRRK2, CDKL1, DYNC2LI1, CEP135, SYNE1, RAB29, SEPTIN7, RABEP2, LUZP1, MARCHF7, CNTROB, ATG3, SEPTIN9, IFT140, ODF2L, MAPK15, MCIDAS,
CCDC88A, LPAR1, CYLD, HAP1, TBC1D7, ATG5, YAP1, PPP1R35, CEP120, TESK1, ADAMTS16, RAB11B, HTT, BBS4, TMEM216, SYNE2, WDR44, KCTD10, RABL3, TAPT1, CEP97, IFT88, TRIM32, SDCCAG8, ZMYND10,
MPHOSPH9, RAB10, GDI2, ARF4, MARK4
